Organism: Mus musculus
Source: miEAA, NPInter mature

microRNAs (1):
- mmu-miR-138-5p

microRNA set: NONMMUG003279
